Organism: Homo sapiens
Source: ChEA3 tissue library, pancreas
Content: genes co-expressed with the factor in samples of this tissue

Co-expressed genes (300):
ZBTB9, C4orf46, ZNF613, PRPF4, TXNRD3, MARS2, ZC3HC1, ILF2, GTF2E1, USP39, OBI1, ZKSCAN4, PGBD1, CPSF3, ZFP69B, ZNF879, RTN4IP1, GPN1, AASDHPPT, MAP3K7, METTL4, FASTKD3, C5orf22, DRG1, ACTRT3,
CCDC134, PSMD11, CSTF2, AL022067.1, ZBTB2, CHCHD4, MB21D2, TMLHE, MAD2L1BP, PPIL1, VTA1, UBA3, HCCS, G3BP1, NHEJ1, DDX20, TRMT61B, POLE3, CDC23, ABRAXAS2, CCT7, WDCP, CLP1, EIF4E2, KATNA1,
NOL11, XRCC5, RAE1, ATP5F1B, EIF2S1, TFAM, NCBP2, NIF3L1, DCLRE1B, HACL1, TACO1, ZNF45, URB2, SHQ1, CCT2, COX10, CCNE1, MYL12BP2, CDK7, ACAT2, XRN2, HMGN4, C18orf54, ZNF625-ZNF20, SPATA9,
ZNF670, NUDCD1, MAK16, RAN, ORC3, UTP18, PPAT, XRCC6, HNRNPLL, NSDHL, TIMM23, SAE1, EIF4A3, C3orf38, IPO11, RMI1, SIRAL1, OGFOD1, CCT5, TOMM40L, KPNA1, ZNF180, NEDD1, ZNF174, CUL1,
TRIM32, UCHL5, DLAT, SAMM50, MTRR, RHEBP2, ZHX1-C8orf76, PSMD10, SLBP, COPS3, CIAPIN1, DYNC1LI1, RBM22, CCDC43, EIF3D, E2F3, ASB7, DDX1, ARMC1, IMMT, TRMT6, KPNA2, PIGW, CHCHD3, BRMS1L,
FH, CCT8, ZNF17, PEX3, PNO1, DNAJA2, DUS2, ABCB7, CTD-3138B18.4, MCTS2, EIF3I, CCT3, NIPA2, SLC35G1, B3GLCT, ZSCAN32, GTPBP4, VDAC1, CTNNBL1, BZW1, PRDX1, PI4K2B, SET, BNIP1, UTP4,
SRSF3, PSMD14, RIOK1, CCDC89, ZW10, RFC4, GLO1, EOLA2, C5orf34, WRAP53, AVEN, NIP7, ACTL6A, PRMT3, MED20, SEPHS1, PDCL3, RBM45, CDC123, SNRNP40, MIEF1, ZNF184, AAGAB, NFXL1, ZNF57,
PSMB7, TAF5, PSMD2, MRPL35, ZNF30, GEMIN4, PRMT5, USP10, TSN, PPIAP13, PWP1, INTS9, BOD1, CNOT9, RP11-27I1.4, POLR1F, HSPA14, RP11-305B6.1, MTMR2, TDP1, RFC2, PDCD2L, MAT2B, KARS1, RFC5,
LRRC63, ALKBH8, SUV39H2, ZNF443, ZNF354A, TTC4, THOC3, NAA35, TGDS, NUP35, TOR1A, NDUFS2, PACC1, MRPS9, NARS2, PHB1, RPSA2, CCT4, ADO, PLRG1, TIMM8A, PLAA, PREP, LRRC40, ABCF2,
GEMIN5, PSMD1, TCTN3, RPAP3, CNOT8, TIMCC, PRDX6, VIPAS39, PTDSS1, POLR1B, NUDT15, CCDC51, C9orf40, RP11-767L7.1, PPP2CA, AIMP2, WDR53, ABCE1, MIPEP, UNG, SMIM13, TAF5L, TCP1, MRPL37, PMS2P7,
RARS1, DDX47, PSME3, ZNF256, ZUP1, COQ2, OXNAD1, DSN1, AHSA1, RBMX, TBP, TOE1, ZNF222, TTC27, NAA50, LIN9, RP11-146D12.5, GLA, STOML2, SYNCRIP, RP11-15H20.8, PSMD4, CAPZA1, TTC1, ZBTB49,
MCMBP, SAR1A, NUP93, DCUN1D1, ZCCHC4, CNOT6, TUBA1B, FAM187A, TMEM237, GNPDA1, NUFIP1, TBCE, FSBP, POLDIP2, MKRN2, RPA1, SPIN4, NANP, POLR2D, TMEM81, BTNL2, BZW2, SNX6, MAIP1, NUDT21

Transcription factor: ZNF416 (zinc finger protein 416)
